Organism: Aspergillus nidulans FGSC A4
Source: Gene Ontology annotations
Aspect: biological process
Evidence codes: IBA biological aspect of ancestor

Genes annotated directly (2):
- ANIA_08553 (catalase): involved in, IBA
- fgaCat (catalase catC): involved in, IBA

Further genes annotated to more specific terms (7):
ANIA_05324 catA katG srrA sskA ste20 tpsA

GO term: response to hydrogen peroxide
Any process that results in a change in state or activity of a cell or an organism (in terms of movement, secretion, enzyme production, gene expression, etc.) as a result of a hydrogen peroxide (H2O2) stimulus.
Identifier: GO:0042542
Parent terms: is a response to reactive oxygen species
Child terms with annotated genes: cellular response to hydrogen peroxide (7)
